Organism: Homo sapiens
Source: Harmonizome dataset Pathway Commons Protein-Protein Interactions
Set type: interacting protein
Association: protein-protein associations from low-throughput or high-throughput protein-protein interaction data
Measurement: association by data aggregation

Genes (25):
ARAF, CDC37, MYO15A, STT3A, ZC3H12C, IRAK1, SUGT1, TARDBP, YTHDF1, ZC3H12A, RABEP1, IRAK2, HSF4, SNRNP200, COQ8A, HSF1, FKBP5, IQCB1, FASTKD5, TRAF6, HSF2, TARBP1, IQSEC1, TIMM13, BAG3

Gene list: SESTD1
SEC14 and spectrin domains 1.  (NCBI Entrez Gene Database, 91404)
Link: http://www.ncbi.nlm.nih.gov/gene/91404
